# oxyphenbutazone

Organism: Homo sapiens
Source: DSigDB
Evidence: PubChem bioassay activity

Targets (30):
- ABHD5 (abhydrolase domain containing 5, lysophosphatidic acid acyltransferase)
- ADRB2 (adrenoceptor beta 2)
- AR (androgen receptor): Ratio Potency (uM) 11.4554 uM; Potency 12.7448 uM
- ATXN2 (ataxin 2): Potency 7.9433 uM
- CCR6 (C-C motif chemokine receptor 6)
- CFTR (CF transmembrane conductance regulator)
- CXCR6 (C-X-C motif chemokine receptor 6)
- CYP3A4 (cytochrome P450 family 3 subfamily A member 4): Potency 31.6228 uM
- DRD3 (dopamine receptor D3)
- EHMT2 (euchromatic histone lysine methyltransferase 2): Potency 3.5481 uM
- EPAS1 (endothelial PAS domain protein 1)
- HNF4A (hepatocyte nuclear factor 4 alpha)
- HTT (huntingtin)
- IL1B (interleukin 1 beta)
- KCNK3 (potassium two pore domain channel subfamily K member 3)
- MAPT (microtubule associated protein tau): Potency 15.8489 uM
- MDM2 (MDM2 proto-oncogene)
- MDM4 (MDM4 regulator of p53)
- MITF (melanocyte inducing transcription factor): AC50_uM 35.0 uM
- NFE2L2 (NFE2 like bZIP transcription factor 2): Potency 10.691 uM; Potency 25.929 uM; Potency 29.847 uM
- NOD2 (nucleotide binding oligomerization domain containing 2): IC50 6.633 uM
- PLIN5 (perilipin 5)
- PLK1 (polo like kinase 1): Potency 23.7781 uM
- RIPK2 (receptor interacting serine/threonine kinase 2): IC50 6.633 uM
- SELE (selectin E)
- SMAD3 (SMAD family member 3): Potency 5.6234 uM
- TDP1 (tyrosyl-DNA phosphodiesterase 1): Potency 0.5805 uM; Potency 1.0323 uM; Potency 4.1095 uM; Potency 5.1735 uM
- TLR9 (toll like receptor 9)
- TNFRSF10B (TNF receptor superfamily member 10b)
- VDR (vitamin D receptor): Potency 6.5131 uM; Potency 11.2202 uM; Potency 14.1254 uM; Potency 15.8489 uM
